# PD226103

Organism: Homo sapiens
Source: Probes & Drugs

Targets (14):
- ALDH1A1 (aldehyde dehydrogenase 1 family member A1): biochemical pActivity 5.1
- FTL (ferritin light chain): biochemical pActivity 4.55
- GAA (alpha glucosidase): biochemical pActivity 4.25
- KMT2A (lysine methyltransferase 2A): biochemical pActivity 4.5
- MAPT (microtubule associated protein tau): biochemical pActivity 5.03
- MEN1 (menin 1): biochemical pActivity 4.5
- NFKB1 (nuclear factor kappa B subunit 1): biochemical pActivity 5.06
- NFKB2 (nuclear factor kappa B subunit 2): biochemical pActivity 5.06
- NPC1 (NPC intracellular cholesterol transporter 1): biochemical pActivity 5.9
- RAB9A (RAB9A, member RAS oncogene family): biochemical pActivity 6.05
- RELA (RELA proto-oncogene, NF-kB subunit): biochemical pActivity 5.06
- RORC (RAR related orphan receptor C): biochemical pActivity 5.7
- SMN1 (survival of motor neuron 1, telomeric): biochemical pActivity 4.85
- USP2 (ubiquitin specific peptidase 2): biochemical pActivity 5.0
